regulation of cell fate specification
Homo sapiens, Harmonizome dataset GO Biological Process Annotations 2025

Any process that mediates the adoption of a specific fate by a cell. (Gene Ontology, GO_0042659)

Link: http://amigo.geneontology.org/amigo/term/GO:0042659
Set type: biological process
Association: gene-biological process associations from curated gene annotations
Measurement: association by literature curation

Genes (16):
CHD3, CHD4, DKK1, DPEP3, ESRP1, FGF13, GATAD2A, GATAD2B, HDAC1, HDAC2, MTA1, MTA2, MTA3, RBBP4, RBBP7, SOX17
